Disease: agammaglobulinemia 8B
Species: Xenopus tropicalis
Database: Alliance of Genome Resources disease annotations
Description: An agammaglobulinemia that is characterized by onset of recurrent infections in early childhood and that has material basis in homozygous loss-of-function mutation in the TCF3 gene on chromosome 19p13.
Identifier: DOID:0081143
Synonyms: agammaglobulinemia 8B, autosomal recessive; agammaglobulinemia, autosomal recessive, due to TCF3 defect; AGM8B
Parent terms: is a autosomal recessive disease; is a Agammaglobulinemia 8
Evidence codes: IEA electronic annotation

Associated genes (1):
- tcf3 (transcription factor 3): implicated via orthology, IEA based on TCF3 (Hsa)
